Organism: Sus scrofa
Source: Gene Ontology annotations
Aspect: biological process
Evidence codes: IEA electronic annotation; ISS sequence or structural similarity

Genes annotated directly (3):
- HIF1A (hypoxia inducible factor 1 subunit alpha): involved in, IEA
- SMAD4 (SMAD family member 4): involved in, IEA
- TGFB2: involved in, ISS

Further genes annotated to more specific terms (1):
GATA6

GO term: regulation of transforming growth factor beta2 production
Any process that modulates the frequency, rate, or extent of production of transforming growth factor-beta2.
Identifier: GO:0032909
Synonyms: regulation of TGF-B2 production; regulation of TGFB2 production; regulation of transforming growth factor-beta2 production
Parent terms: is a regulation of transforming growth factor beta production
Regulates: regulates transforming growth factor beta2 production
Child terms with annotated genes: negative regulation of transforming growth factor beta2 production (1)
